Synaptic term: postsynapse organization
Species: Homo sapiens
Database: SynGO
GO term: GO:0099173

Annotated genes (19):
- ABI2 (abl interactor 2): PMID 15572692 (cultneuron, confocal, knockout, antibody)
- ACTR3 (actin related protein 3): PMID 18430734 (cultneuron, wffluo, rnai)
- ADAM10 (ADAM metallopeptidase domain 10): PMID 21123580 (cultneuron, confocal, antagonist)
- ARHGAP39 (Rho GTPase activating protein 39): PMID 24656827 (cultneuron, confocal, overexpression)
- CNKSR2 (connector enhancer of kinase suppressor of Ras 2): PMID 24656827 (cultneuron, confocal, rnai, overexpression)
- DLG5 (discs large MAGUK scaffold protein 5): PMID 25232112 (intacttissue, confocal, generic, knockout)
- DVL1 (dishevelled segment polarity protein 1): PMID 21670302 (intacttissue, cultneuron, confocal, generic, patchclamp, knockout, overexpression)
- FZD9 (frizzled class receptor 9): PMID 27402827 (cultneuron, confocal, rnai, overexpression)
- HIP1R (huntingtin interacting protein 1 related): PMID 28663723 (cultneuron, confocal, patchclamp, rnai, overexpression)
- IQSEC3 (IQ motif and Sec7 domain ArfGEF 3): PMID 27002143 (cultneuron, nonneuron, confocal, ip, y2h, rnai, overexpression, antibody)
- ITGA3 (integrin subunit alpha 3): PMID 29091766 (intacttissue, confocal, knockout)
- LAMA5 (laminin subunit alpha 5): PMID 29091766 (intacttissue, cultneuron, em, confocal, patchclamp, knockout)
- NRP1 (neuropilin 1): PMID 16540575 (cultneuron, confocal, overexpression)
- SEPTIN7 (septin 7): PMID 17935993 (cultneuron, confocal, rnai, overexpression)
- SPTBN2 (spectrin beta, non-erythrocytic 2): PMID 22090485 (intacttissue, cultneuron, em, confocal, wffluo, knockout, rnai)
- STK38 (serine/threonine kinase 38): PMID 22445341 (intacttissue, cultneuron, confocal, rnai, overexpression)
- STK38L (serine/threonine kinase 38 like): PMID 22445341 (intacttissue, cultneuron, confocal, rnai, overexpression)
- WASF2 (WASP family member 2): PMID 15673667 (cultneuron, confocal, overexpression)
- WASL (WASP like actin nucleation promoting factor): PMID 18430734 (cultneuron, wffluo, rnai, overexpression, antagonist)
